potassium ion binding
Danio rerio, Gene Ontology annotations

Binding to a potassium ion (K+).

Identifier: GO:0030955
Synonyms: K ion binding
Parent terms: is a alkali metal ion binding
Aspect: molecular function
Evidence codes: IEA electronic annotation

Genes annotated directly (3):
- kcna4 (potassium voltage-gated channel subfamily A member 4): enables, IEA
- pkma (pyruvate kinase M1/2a): enables, IEA
- pkmb (pyruvate kinase M1/2b): enables, IEA
